Organism: Rattus norvegicus
Source: Gene Ontology annotations
Aspect: molecular function
Evidence codes: IPI physical interaction

Genes annotated directly (1):
- Arrb2 (arrestin, beta 2): enables, IPI with Ptafr PMID:23911909

GO term: platelet activating factor receptor binding
Binding to a platelet activating factor receptor.
Identifier: GO:0031859
Parent terms: is a G protein-coupled receptor binding
